NP 2
Homo sapiens, Enrichr library DepMap CRISPR GeneDependency CellLines 2023

Set type: genes whose CRISPR knockout reduces the fitness of a cancer cell line
Resource: https://depmap.org/

Genes (351):
AARS2, ACSL3, ACTR5, ADAM11, ADAT3, AIFM1, AKIRIN1, ANKRD49, ANKRD65, ANXA9, AQP10, AQP7, ARHGAP1, ARID2, ARMC5, ARPC2, ATP5ME, ATP5MG, AUP1, B3GAT3, BAP1, BNIPL, BRD2, BTAF1, C17orf58,
C19orf25, C1QBP, C2CD4D, CA5A, CAMLG, CBFB, CCDC43, CCDC6, CCNC, CCND3, CD2BP2, CDC42SE1, CDK6, CENPP, CEP131, CERS2, CHCHD3, CHRM4, CHTF18, CHTF8, CHTOP, CIAO2A, CIART, CIRSR, CLDN6,
CLK2, CMIP, CNN2, CNOT11, COG2, CTAGE9, CUL2, DAND5, DAZAP1, DDX19A, DERL2, DHX40, DLG5, DNAJB12, DNLZ, DOLK, DPH1, DPH2, DRAP1, DSCC1, EAF1, EARS2, ECM1, EGLN1, EHMT2,
EMC1, EMID1, ENO1, ENPP7, ENTREP3, EP300, EPC2, EPOP, ERAL1, EXT1, EXT2, EXTL3, FAAP24, FAF2, FAM229A, FAM50A, FANCM, FARS2, FBLIM1, FBXL18, FGFR1, FOSL1, FOXO3, GABPB2, GANAB,
GATB, GET4, GFM1, GGNBP2, GMNN, GOLGA6L6, GOLGA8R, GPAT2, GPATCH1, GPATCH8, GTF2H5, GTPBP2, H2AC21, H2AC7, H2BC18, HAPLN2, HARS2, HEXIM1, HJV, HNRNPF, HORMAD1, HSD17B10, HSD17B12, ICE2, IMMT,
IMPDH1, INHBE, INPP5K, INTS10, INTS14, INTS15, ITGAV, ITGB3, ITGB5, JUN, KATNB1, KDM8, KIF18B, KIF2C, KLF16, KPNA2, KRTAP19-3, LARP1, LARS2, LCE3A, LEMD2, LIMD2, LLPH, LRRC37A2, LRRC37A3,
LRRC37B, LST1, LUC7L2, LYSMD1, MANF, MAP2K2, MBTPS2, MCMBP, MED24, MED25, MED7, METTL1, MEX3A, MICOS10, MINDY1, MIPEP, MIX23, MMGT1, MOGS, MPRIP, MRE11, MRPL12, MRPL13, MRPL14, MRPL15,
MRPL16, MRPL17, MRPL19, MRPL20, MRPL23, MRPL24, MRPL28, MRPL3, MRPL40, MRPL47, MRPL48, MRPL58, MRPS18B, MRPS18C, MRPS2, MRPS25, MRPS26, MRPS27, MRPS28, MRPS31, MRPS6, MRPS7, MT2A, MTF1, MZT2A,
NASP, NCKAP1, NCOA4, NDE1, NFATC2IP, NFE2L1, NFE2L3, NISCH, NME2, NME6, NOA1, NSMCE2, NSMCE4A, NSUN4, NUP188, NUP58, NUTM2A, NXT1, OR1D5, OR1E2, OR4C46, OR8A1, OST4, PABIR1, PAQR6,
PARL, PAXIP1, PC, PCNP, PCNX3, PDCD5, PDCL3, PDK2, PDS5A, PEF1, PIK3R4, PLEKHM1, PNKP, POLG, POLQ, POLR1G, POM121, PPA2, PPIH, PRAMEF18, PRDM10, PRDX2, PRORP, PRPF39, PRUNE1,
PTAR1, PTCD1, PTDSS1, QRSL1, RAB25, RAB7A, RANBP1, RARS2, RBM18, RCC1L, RELA, RFX5, RHBDF1, RHOA, RMI2, RNF123, RNF168, RPP25L, RPRD2, RPUSD4, RRAGA, RSPH9, RUNX2, SCG5, SCNM1,
SCYL1, SEC62, SELENBP1, SEPSECS, SERINC4, SETDB1, SLC25A28, SLC25A38, SLC2A1, SLC33A1, SLC35B2, SPCS1, SPINT1, SRD5A3, SRRD, SRRM2, SSBP1, SSBP3, SSR2, STT3A, SUB1, SV2A, SYNPO2L, TACC3, TADA2A,
TAFAZZIN, TBC1D28, TFB1M, THOC6, TIMM8A, TIPE2, TM2D2, TMCO6, TMEM242, TNNT2, TOMM70, TOR2A, TRIM61, TRIO, TRMT10C, TRUB2, TSEN34, TTLL5, TUBB4B, TWF1, TWNK, TXNRD1, TYRO3, UBAP2L, UBE2H,
UBE2S, UBE2V1, UBIAD1, USE1, UTP14A, VCF2, VCL, VMA21, WARS2, WASHC2C, WDR73, WDTC1, XRCC2, YME1L1, YPEL1, YPEL3, YTHDF2, ZC3H13, ZC3H3, ZEB2, ZFC3H1, ZFP69, ZNF143, ZNF511, ZNF593,
ZNF687
